# mitotic nuclear membrane reassembly

Organism: Schizosaccharomyces pombe
Source: Gene Ontology annotations
Aspect: biological process
Evidence codes: EXP inferred from experiment; IBA biological aspect of ancestor; IMP mutant phenotype; NAS non-traceable author statement

The mitotic cell cycle process involving ESCRTIII that results in reformation of the nuclear envelope after mitotic nuclear division. In organisms undergoing closed mitosis this involves resealing or 'repair' of the nuclear envelope in the nuclear bridge.

Genes annotated directly (4):
- cmp7 (ESCRT III complex subunit): involved in, IMP PMID:28242692; IMP PMID:32848252; EXP (happens during mitotic G1 phase) PMID:37783794; IBA
- did4 (ESCRT-III subunit protein DID4): involved in, EXP (happens during mitotic G1 phase) PMID:37783794
- vps4 (AAA family ATPase Vps4): involved in, IMP PMID:28242692
- lem2 (LEM domain nuclear inner membrane protein Heh1/Lem2): involved in, IMP PMID:28242692; IMP PMID:32848252

Genes annotated directly: involved in, NAS (4):
- vps32 (ESCRT-III subunit protein Vps32)
- vps24 (ESCRT-III subunit protein VPS24)
- vps20 (ESCRT-III subunit protein VPS20)
- did2 (ESCRT III complex subunit Did2)

Identifier: GO:0007084
Parent terms: is a nuclear membrane reassembly; is a mitotic nuclear membrane organization
